Organism: Homo sapiens
Source: Harmonizome dataset InterPro Predicted Protein Domain Annotations
Set type: protein domain
Association: protein-protein domain associations by sequence similarity to domain signatures
Measurement: association by computational motif search

Genes (12):
SLCO1A2, SLCO1B1, SLCO1B3, SLCO1B7, SLCO1C1, SLCO2A1, SLCO2B1, SLCO3A1, SLCO4A1, SLCO4C1, SLCO5A1, SLCO6A1

Gene set: Organic anion transporter polypeptide OATP
Link: https://www.ebi.ac.uk/interpro/entry/IPR004156
